microRNA set: Cxcr4
Species: Mus musculus
Database: miEAA, NPInter mature

microRNAs (10):
mmu-miR-465c-3p, mmu-miR-465b-3p, mmu-miR-465a-3p, mmu-miR-466g, mmu-miR-1192, mmu-miR-92a-2-5p, mmu-miR-377-3p, mmu-miR-421-3p, mmu-miR-495-3p, mmu-miR-7a-1-3p
